Organism: Homo sapiens
Source: Enrichr library Epigenomics Roadmap HM ChIP-seq
Set type: genes marked by a histone modification in a cell type, from ChIP-seq
Resource: http://www.roadmapepigenomics.org/

Genes (84):
- MIR339 (microRNA 339)
- GDI1 (GDP dissociation inhibitor 1)
- EPB41L1 (erythrocyte membrane protein band 4.1 like 1)
- TAS2R36 (taste 2 receptor member 36)
- BCORL1 (BCL6 corepressor like 1)
- AGER (advanced glycosylation end-product specific receptor)
- TAS2R30 (taste 2 receptor member 30)
- MIR671 (microRNA 671)
- LAT (linker for activation of T cells)
- ITPRIP (inositol 1,4,5-trisphosphate receptor interacting protein)
- TAS2R33 (taste 2 receptor member 33)
- GP1BA (glycoprotein Ib platelet subunit alpha)
- TAS2R19 (taste 2 receptor member 19)
- STOML2 (stomatin like 2)
- SLC13A3 (solute carrier family 13 member 3)
- LXN (latexin)
- ZNF595 (zinc finger protein 595)
- SIRT7 (sirtuin 7)
- PHF3 (PHD finger protein 3)
- NXF1 (nuclear RNA export factor 1)
- ZNF490 (zinc finger protein 490)
- SNORD32A (small nucleolar RNA, C/D box 32A)
- ZNF117 (zinc finger protein 117)
- GNB3 (G protein subunit beta 3)
- KDM6B (lysine demethylase 6B)
- MIR107 (microRNA 107)
- RPS15A (ribosomal protein S15a)
- TMOD4 (tropomodulin 4)
- TAS2R46 (taste 2 receptor member 46)
- ZNF90 (zinc finger protein 90)
- TMEM214 (transmembrane protein 214)
- ZNF732 (zinc finger protein 732)
- LAG3 (lymphocyte activating 3)
- HOXD4 (homeobox D4)
- SNORA64 (small nucleolar RNA, H/ACA box 64)
- MIR302C (microRNA 302c)
- MIR135A1 (microRNA 135a-1)
- GNG3 (G protein subunit gamma 3)
- TIMM8B (translocase of inner mitochondrial membrane 8 homolog B)
- PTPRA (protein tyrosine phosphatase receptor type A)
- TAS2R20 (taste 2 receptor member 20)
- SDHD (succinate dehydrogenase complex subunit D)
- EIF4A1 (eukaryotic translation initiation factor 4A1)
- MSMP (microseminoprotein, prostate associated)
- TAS2R43 (taste 2 receptor member 43)
- ZNF726 (zinc finger protein 726)
- HOXA4 (homeobox A4)
- ACAT2 (acetyl-CoA acetyltransferase 2)
- IGFLR1 (IGF like family receptor 1)
- ZNF728 (zinc finger protein 728)
- USP21 (ubiquitin specific peptidase 21)
- MIR186 (microRNA 186)
- DDAH2 (DDAH family member 2, ADMA-independent)
- PCDHGA8 (protocadherin gamma subfamily A, 8)
- EXOSC6 (exosome component 6)
- HSP90AB1 (heat shock protein 90 alpha family class B member 1)
- SF3B4 (splicing factor 3b subunit 4)
- RNF40 (ring finger protein 40)
- JMJD8 (jumonji domain containing 8)
- REC8 (REC8 meiotic cohesin complex component)
- HSP90AB3P (heat shock protein 90 alpha family class B member 3, pseudogene)
- MRPL24 (mitochondrial ribosomal protein L24)
- MIR10B (microRNA 10b)
- MIR30C1 (microRNA 30c-1)
- SNORD34 (small nucleolar RNA, C/D box 34)
- MIR328 (microRNA 328)
- ZNF708 (zinc finger protein 708)
- DQX1 (DEAQ-box RNA dependent ATPase 1)
- TLCD2 (TLC domain containing 2)
- TAS2R31 (taste 2 receptor member 31)
- SNORD33 (small nucleolar RNA, C/D box 33)
- ZNF718 (zinc finger protein 718)
- JTB (jumping translocation breakpoint)
- CLEC4A (C-type lectin domain family 4 member A)
- TAS2R50 (taste 2 receptor member 50)
- ARPC3 (actin related protein 2/3 complex subunit 3)
- MIR302B (microRNA 302b)
- FOXO3 (forkhead box O3)
- KCNJ14 (potassium inwardly rectifying channel subfamily J member 14)
- HOTAIR (HOX transcript antisense RNA)
- ZNHIT2 (zinc finger HIT-type containing 2)
- TAS2R45 (taste 2 receptor member 45)
- ZNF716 (zinc finger protein 716)
- KRT10 (keratin 10)

Set: H3K36me3 Bone Marrow Derived Mesenchymal Stem Cell Cultured Cells
